protein tyrosine kinase collagen receptor activity
Gallus gallus, Gene Ontology annotations

Combining with collagen and transmitting the signal from one side of the membrane to the other to initiate a change in cell activity by catalysis of the reaction: ATP + a protein-L-tyrosine = ADP + a protein-L-tyrosine phosphate.

Identifier: GO:0038062
Synonyms: collagen RTK activity
Parent terms: is a transmembrane receptor protein tyrosine kinase activity; is a collagen receptor activity
Aspect: molecular function
Evidence codes: IBA biological aspect of ancestor; IEA electronic annotation

Genes annotated directly (3):
- DDR1 (discoidin domain receptor tyrosine kinase 1): enables, IBA
- DDR2 (discoidin domain receptor tyrosine kinase 2): enables, IBA; IEA
- DDR2L (discoidin domain receptor tyrosine kinase 2 like): enables, IEA
